Organism: Xenopus laevis
Source: Alliance of Genome Resources disease annotations
Evidence codes: IEA electronic annotation

Associated genes (1):
- hadh.L (hydroxyacyl-CoA dehydrogenase L homeolog): implicated via orthology, IEA based on HADH (Hsa)

Disease: familial hyperinsulinemic hypoglycemia 4
A hyperinsulinemic hypoglycemia characterized by autosomal recessive inheritance of hyperinsulinemic hypoglycemia with seizures that has material basis in mutation in the HADH gene on chromosome 4q25.
Identifier: DOID:0070215
Synonyms: HHF4; hyperinsulinemic hypoglycemia due to short chain 3-hydroxylacyl-CoA dehydrogenase deficiency; hyperinsulinism due to glutamodehydrogenase deficiency; hyperinsulinism due to SCHAD deficiency; hyperinsulinism due to short chain 3-hydroxylacyl-CoA dehydrogenase deficiency
Parent terms: is a autosomal recessive disease; is a hyperinsulinemic hypoglycemia
